# N,N'-Bis-(4-isopropyl-phenyl)-guanidine

Organism: Homo sapiens
Source: Probes & Drugs

Targets (9):
- GRIN1 (glutamate ionotropic receptor NMDA type subunit 1): biochemical pActivity 4.57
- GRIN2A (glutamate ionotropic receptor NMDA type subunit 2A): biochemical pActivity 4.57
- GRIN2B (glutamate ionotropic receptor NMDA type subunit 2B): biochemical pActivity 4.57
- GRIN2C (glutamate ionotropic receptor NMDA type subunit 2C): biochemical pActivity 4.57
- GRIN2D (glutamate ionotropic receptor NMDA type subunit 2D): biochemical pActivity 4.57
- GRIN3A (glutamate ionotropic receptor NMDA type subunit 3A): biochemical pActivity 4.57
- GRIN3B (glutamate ionotropic receptor NMDA type subunit 3B): biochemical pActivity 4.57
- SCN2A (sodium voltage-gated channel alpha subunit 2): biochemical pActivity 6.34
- SIGMAR1 (sigma receptor chaperone 1): biochemical pActivity 6.6
